x-linked nonsyndromic deafness
Homo sapiens, Harmonizome dataset DISEASES Text-mining Gene-Disease Association Evidence Scores

A nonsyndromic deafness characterized by an X-linked inheritance mode. (Human Disease Ontology, DOID_0050566)

Set type: disease
Association: gene-disease associations from automated text-mining of biomedical literature
Measurement: association by text-mining

Genes (20):
POU3F4 PRPS1 TIMM8A DCBLD2 COBLL1 RPS6KA6 RAB40AL KALRN GJB2 CHM COL4A5 GK SULT2B1 GJB6 PGRMC1 BTK SOX2 PAX2 FMR1 NDP
